Stachybotrys chartarum: curated Gene Ontology annotations
Source: UniProt-GOA
Evidence codes: EXP inferred from experiment; IDA direct assay; IEP expression pattern

cytoplasm (cellular component, GO:0005737)
- C7E9V9 (Antigenic protein SchS34): located in, IDA PMID:18046622

extracellular region (cellular component, GO:0005576)
- C7E9W0 (Antigenic protein SchS21): located in, IDA PMID:22424314
- C7E9V9: located in, IDA PMID:18242638; located in, EXP PMID:18046622

spore wall (cellular component, GO:0031160)
- C7E9V9: located in, IDA PMID:18046622

DNA metabolic process (biological process, GO:0006259)
- C7E9W0: involved in, IDA PMID:21109751

aerial mycelium formation (biological process, GO:0097736)
- C7E9V9: involved in, IEP PMID:18242638

DNA exonuclease activity (molecular function, GO:0004529)
- C7E9W0: enables, IDA PMID:21109751

identical protein binding (molecular function, GO:0042802)
- C7E9W0: enables, IDA PMID:21109751

protein homodimerization activity (molecular function, GO:0042803)
- C7E9W0: enables, IDA PMID:21109751
